PAX4 (paired box 4)
Homo sapiens, ChEA3 tissue library, liver

Content: genes co-expressed with the factor in samples of this tissue

Co-expressed genes (300):
AE000658.25, MYPN, L1CAM, NPY4R2, NPY4R, RP11-546B8.6, AVPR2, KRT81, LMO1, RP11-350O14.18, CDKN2A, AKR1B1, HR, LHX5, RIMS4, RP11-428O23.1, CDK5R2, BASP1, GABRQ, STXBP1, CHRNA9, RP11-31H15.2, RSPH4A, TLE2, RRP1B,
CBX2, GRIN2D, NMNAT2, GPR156, DMRTA2, TLX3, MGAT5B, TCOF1, SHISAL1, PRPF8, UGT1A7, SF3A1, RAD51L3-RFFL, NUP210, CH507-42P11.8, FOXM1, KIAA0319, FIBCD1, PDGFRB, DCAF13P2, KRT9, FOXO6, CYCSP6, NONO, YBX1,
TMEM250, DPY19L2P5, PWP2, CDC25B, HOXC5, RAD21, DDX23, NUP188, LAS1L, ALPG, RP11-718M20.5, HNRNPAB, CTD-2161E19.1, RP11-241M13.2, TKT, GBX2, SLC7A5, FAM78A, PLCD3, LARP1, RABL6, DLX3, PFAS, RP11-989E6.11, CRYBA2,
NCOR2, RP11-666O2.4, ADCY3, CAD, SIX2, SPINK6, ANKRD63, RHOV, AC024162.2, CCDC77, NDOR1, PSMC3IP, WNT6, CHAF1A, JPH3, ULK1, PRSS21, ANKRD13B, GCN1, NEUROG2, RP11-554D14.4, FOXL2NB, SNRPCP1, QSOX2, CLCA2,
BRPF1, NKAIN1P1, GSG1L2, RP5-860F19.8, USP5, GATA2, KMT5AP1, BARHL1, PITX1, NT5C1A, ATP1A3, HOXC13, WBP11, DPYSL5, HCN2, CD24P2, POLR2A, PTPRU, SMIM45, BCAR3, RP11-849F2.7, LDHB, KCNJ12, SUSD5, RP11-66N11.6,
EXOSC2, CTD-2571E19.3, RPL8, NSUN2, PRKX, PDXK, IGFL1P1, HCFC1, ZMYND19, CITED1, BAG1, U2AF1, ARHGAP39, C1QTNF6, FOXL2, CDC6, NOP2, RP11-434D2.9, TWNK, SEC16A, CH17-8C20.4, RP11-419C19.3, PSAP, CLSPN, PGAM5,
OXCT1, PRRC2B, AIM2, RPS23P10, HOXC9, TRBV26OR9-2, ASTN1, GNAI2P2, MCCD1P2, LRRC26, EIF4EBP1P1, LRFN4, RP11-475I24.7, WDR4, DDX39BP2, NELFB, TRABD2A, RCC2, AK4P3, DHX37, DHX30, AMTN, PRKDC, KSR1, SENP3,
PHF19, HASPIN, TSSK5P, MNX1, AC073415.2, HOXC6, GNAT3, TRIM16L, PFN1, MYBBP1A, ATP13A1, LAMA5, RP1-85D24.1, DPPA2, ADGRL1, INCENP, AC091180.1, MPP2, FAM86LP, POLD1, SEC13P1, GNG13, ENTR1, GPRIN1, AP000705.6,
ABC7-42404400C24.1, MYO10, ELF4, SNAPC4, EIF5A, NACC1, SETD1B, TROAP, RRP1, NCAPD2, FNDC10, LY6K, RP11-342M3.2, CDKN2B, FAAHP1, DNMT1, MYBL2, PCNT, MAML1, RP11-12A20.4, COX4I1P2, ANAPC2, KIF18B, NLGN3, KIF7,
PKN3, MRC2, CHAF1B, SH3GL2, STIP1, TINCR, MED12, AC090094.1, UHRF1, EHMT1, CIZ1, KRT7, OR6C6, PRRC2A, A4GALT, GEMIN4, NOM1, CATSPERD, HROB, SNRNP200, TM4SF19, OR13H1, PRDM15, FBXL16, CTD-2135J3.4,
FLYWCH2, EFTUD2, NUDT1, PTBP1, RPL23AP94, KIF13A, MCM6, IRAK1, RECQL4, CCT5, RP1-290F12.3, LLNLR-271C9.1, M6PR, AMZ1, CALHM3, WNK1, DHX33, GDF1, AC090945.1, HMGXB3, IFNA12P, GTSE1, LONP1, AL034550.1, HPCAL1,
HNRNPM, SLC6A7, FOXE1, FARSA, MCM2, CTC-224D3.1, NOX5, PTPRS, CHD8, CYCSP10, PPP1R26, ASPNAT, CABYRP1, GAS2L1, TRAF2, DIO2, MYO5BP2, PLEC, SETD1A, ORC1, TRAIP, TSR1, RP11-752G15.4, SART3, FXR2
